Negative epigenetic regulation of rRNA expression
Homo sapiens, Harmonizome dataset Reactome Pathways 2014

Link: http://www.reactome.org/PathwayBrowser/#/R-HSA-5250941
Set type: pathway

Genes (75):
ARID4B, BAZ2A, CCNH, CDK7, DNMT1, DNMT3B, ERCC2, ERCC3, GTF2H1, GTF2H2, GTF2H3, GTF2H4, H2AB1, H2AC14, H2AC18, H2AC20, H2AC4, H2AC6, H2AC7, H2AX, H2AZ1, H2BC1, H2BC11, H2BC12, H2BC12L,
H2BC13, H2BC14, H2BC15, H2BC17, H2BC21, H2BC26, H2BC3, H2BC4, H2BC5, H2BC9, H3-3A, H3C1, H3C15, H4C1, HDAC1, HDAC2, MBD2, MNAT1, POLR1A, POLR1B, POLR1C, POLR1D, POLR1E, POLR1F, POLR1G,
POLR1H, POLR2E, POLR2F, POLR2H, POLR2K, POLR2L, RRP8, SAP130, SAP18, SAP30, SAP30BP, SAP30L, SIN3A, SIN3B, SIRT1, SMARCA5, SUDS3, SUV39H1, TAF1A, TAF1B, TAF1C, TAF1D, TBP, TTF1, UBTF
